# Ankle flexion contracture

Organism: Homo sapiens
Source: Human Phenotype Ontology gene annotations

Genes with this phenotype in their diseases (57):
- MYL2 (myosin light chain 2): Congenital fiber-type disproportion myopathy (ORPHA:2020, occasional)
- MMP2 (matrix metallopeptidase 2): multicentric osteolysis, nodulosis, and arthropathy (OMIM:259600)
- SGCA (sarcoglycan alpha): autosomal recessive limb-girdle muscular dystrophy type 2D (OMIM:608099, 1/1)
- DDR2 (discoidin domain receptor tyrosine kinase 2): warburg-cinotti syndrome (OMIM:618175, 1/6)
- SELENON (selenoprotein N): Congenital fiber-type disproportion myopathy (ORPHA:2020, occasional)
- SCYL2 (SCY1 like pseudokinase 2): Neurogenic arthrogryposis multiplex congenita (ORPHA:1143, frequent)
- ANO5 (anoctamin 5): Anoctamin-5-related limb-girdle muscular dystrophy R12 (ORPHA:206549, occasional)
- ORAI1 (ORAI calcium release-activated calcium modulator 1): myopathy, tubular aggregate, 2 (OMIM:615883, 5/5)
- ATP5F1D (ATP synthase F1 subunit delta): mitochondrial complex V (ATP synthase) deficiency, nuclear type 5 (OMIM:618120, 1/2)
- COG8 (component of oligomeric golgi complex 8): COG8-congenital disorder of glycosylation (OMIM:611182, 1/4)
- TPM3 (tropomyosin 3): Congenital fiber-type disproportion myopathy (ORPHA:2020, occasional)
- KLHL9 (kelch like family member 9): KLHL9-related early-onset distal myopathy (ORPHA:399081, very frequent)
- KLC4 (kinesin light chain 4): early-childhood-onset neurodegeneration with retinitis pigmentosa, sensorineural hearing loss, and demyelinating peripheral neuropathy (OMIM:621129, 1/1)
- FIG4 (FIG4 phosphoinositide 5-phosphatase): Charcot-Marie-Tooth disease type 4J (OMIM:611228)
- SYT2 (synaptotagmin 2): myasthenic syndrome, congenital, 7B, presynaptic, autosomal recessive (OMIM:619461, 1/7)
- FKBP10 (FKBP prolyl isomerase 10): Bruck syndrome 1 (OMIM:259450, 2/2)
- ADAMTS15 (ADAM metallopeptidase with thrombospondin type 1 motif 15): arthrogryposis, distal, type 12 (OMIM:620545, 4/5)
- FLNA (filamin A): frontometaphyseal dysplasia 1 (OMIM:305620)
- C18orf32 (chromosome 18 open reading frame 32): glycosylphosphatidylinositol biosynthesis defect 25 (OMIM:619985, 1/1)
- SPTBN4 (spectrin beta, non-erythrocytic 4): neurodevelopmental disorder with hypotonia, neuropathy, and deafness (OMIM:617519, 2/5)
- LGI4 (leucine rich repeat LGI family member 4): arthrogryposis multiplex congenita 1, neurogenic, with myelin defect (OMIM:617468, 3/3)
- ERLIN2 (ER lipid raft associated 2): Recessive intellectual disability-motor dysfunction-multiple joint contractures syndrome (ORPHA:280384, frequent); Autosomal spastic paraplegia type 18 (ORPHA:209951, very frequent)
- COL25A1 (collagen type XXV alpha 1 chain): Neurogenic arthrogryposis multiplex congenita (ORPHA:1143, frequent)
- DPM1 (dolichyl-phosphate mannosyltransferase subunit 1, catalytic): congenital disorder of glycosylation type 1E (OMIM:608799)
- HACD1 (3-hydroxyacyl-CoA dehydratase 1): Congenital fiber-type disproportion myopathy (ORPHA:2020, occasional)
- SPG11 (SPG11 vesicle trafficking associated, spatacsin): Charcot-Marie-Tooth disease axonal type 2X (OMIM:616668, 14/29)
- RTTN (rotatin): Microcephalic cortical malformations-short stature due to RTTN deficiency (ORPHA:468631, occasional)
- DYRK1A (dual specificity tyrosine phosphorylation regulated kinase 1A): Intellectual disability syndrome due to a DYRK1A point mutation (ORPHA:464311, occasional)
- MAP3K20 (mitogen-activated protein kinase kinase kinase 20): Congenital fiber-type disproportion myopathy (ORPHA:2020, occasional); myopathy, centronuclear, 6, with fiber-type disproportion (OMIM:617760, 1/5)
- SLC1A4 (solute carrier family 1 member 4): spastic tetraplegia-thin corpus callosum-progressive postnatal microcephaly syndrome (OMIM:616657, 1/2)
- NFATC2 (nuclear factor of activated T cells 2): joint contractures, osteochondromas, and B-cell lymphoma (OMIM:620232, 1/1)
- CAPN3 (calpain 3): Calpain-3-related limb-girdle muscular dystrophy R1 (ORPHA:267, frequent)
- DAG1 (dystroglycan 1): autosomal recessive limb-girdle muscular dystrophy type 2P (OMIM:613818, 1/1); Alpha-dystroglycan-related limb-girdle muscular dystrophy R16 (ORPHA:280333, occasional)
- PSAT1 (phosphoserine aminotransferase 1): Phosphoserine aminotransferase deficiency, infantile/juvenile form (ORPHA:284417, occasional)
- APC2 (APC regulator of Wnt signaling pathway 2): Sotos syndrome (ORPHA:821, very rare)
- RPL10 (ribosomal protein L10): X-linked microcephaly-growth retardation-prognathism-cryptorchidism syndrome (ORPHA:435938, frequent)
- COL12A1 (collagen type XII alpha 1 chain): Myopathic Ehlers-Danlos syndrome (ORPHA:536516, occasional); Bethlem muscular dystrophy (ORPHA:610, frequent)
- TPM2 (tropomyosin 2): Congenital fiber-type disproportion myopathy (ORPHA:2020, occasional)
- ACTA1 (actin alpha 1, skeletal muscle): Congenital fiber-type disproportion myopathy (ORPHA:2020, occasional)
- NSD1 (nuclear receptor binding SET domain protein 1): Sotos syndrome (ORPHA:821, very rare)
- ESCO2 (establishment of sister chromatid cohesion N-acetyltransferase 2): Roberts-SC phocomelia syndrome (OMIM:268300)
- RYR1 (ryanodine receptor 1): central core myopathy (OMIM:117000, 6/8)
- ITGA7 (integrin subunit alpha 7): Congenital fiber-type disproportion myopathy (ORPHA:2020, occasional)
- PNPT1 (polyribonucleotide nucleotidyltransferase 1): Combined oxidative phosphorylation defect type 13 (ORPHA:319514, occasional)
- PI4KA (phosphatidylinositol 4-kinase alpha): hereditary spastic paraplegia 84 (OMIM:619621, 1/2)
- SVIL (supervillin): myofibrillar myopathy 10 (OMIM:619040, 2/4)
- COL6A3 (collagen type VI alpha 3 chain): Bethlem muscular dystrophy (ORPHA:610, frequent)
- COL6A2 (collagen type VI alpha 2 chain): Bethlem muscular dystrophy (ORPHA:610, frequent)
- COL6A1 (collagen type VI alpha 1 chain): Bethlem muscular dystrophy (ORPHA:610, frequent)
- NEB (nebulin): Autosomal recessive distal nebulin myopathy (ORPHA:399103, frequent)
- UBA1 (ubiquitin like modifier activating enzyme 1): Infantile-onset X-linked spinal muscular atrophy (ORPHA:1145, frequent)
- ALAD (aminolevulinate dehydratase): Porphyria due to ALA dehydratase deficiency (ORPHA:100924, occasional)
- NT5C2 (5'-nucleotidase, cytosolic II): Autosomal recessive spastic paraplegia type 45 (ORPHA:320396, very frequent)
- ERGIC1 (endoplasmic reticulum-golgi intermediate compartment 1): Neurogenic arthrogryposis multiplex congenita (ORPHA:1143, frequent)
- TOR1AIP1 (torsin 1A interacting protein 1): autosomal recessive limb-girdle muscular dystrophy type 2Y (OMIM:617072, 1/2)
- C19orf12 (chromosome 19 open reading frame 12): hereditary spastic paraplegia 43 (OMIM:615043)
- VARS1 (valyl-tRNA synthetase 1): neurodevelopmental disorder with microcephaly, seizures, and cortical atrophy (OMIM:617802, 1/2)

Identifier: HP:0006466
Parent terms: is a Ankle contracture
